Organism: Mus musculus
Source: Mouse Genome Informatics, Mammalian Phenotype annotations of single-gene genotypes

Genes whose perturbation gives this phenotype (1):
- Atp2b1 (ATPase, Ca++ transporting, plasma membrane 1): Atp2b1<Tg(Thy1-CHMP2B*)1Rene>/Atp2b1<+> PMID:27329763; Atp2b1<Tg(Thy1-CHMP2B*)1Rene>/Atp2b1<Tg(Thy1-CHMP2B*)1Rene> PMID:27329763

Phenotype: muscle fasciculation
small, local, involuntary muscle contractions affecting a small number of muscle fibers, often causing a flicker of movement visible under the skin; fasciculations result from increased irritability of an axon (which in turn is often a manifestation of disease of a motor neuron); this leads to sporadic discharges of all the muscle fibers controlled by the axon in isolation from other motor units
Identifier: MP:0030214
Synonyms: fasciculations
Parent terms: is a muscle twitch
